Organism: Mus musculus
Source: DIANA-TarBase v9

Targets supported by HITS-CLIP (3):
- Vti1a (vesicle transport through interaction with t-SNAREs 1A)
- Spred1 (sprouty protein with EVH-1 domain 1, related sequence)
- Vps16 (VSP16 CORVET/HOPS core subunit)

microRNA: mmu-miR-879-3p
